# Breast_Cappelletti08_17genes_NonResponderToremifene_up

Organism: Homo sapiens
Source: GeneSigDB
Tissue: Breast
Study organism: Human
Platform: Custom cDNA Array
Source paper: PMID 18508997, Table4a1

Table 4 Genes modulated by toremifene treatment in non-responder patients. RNA taken from women aged 65 years or older with operable or locally advanced ER-positive (ER+) breast cancer who were given pre-operative anti-estrogen toremifene. Upregulated genes *Only those genes that are modulated in non-responders are reported  excluding genes common to other gene lists.

Genes (15):
- BCL2L13 (BCL2 like 13)
- MMP2 (matrix metallopeptidase 2)
- TIMP3 (TIMP metallopeptidase inhibitor 3)
- SMOC2 (SPARC related modular calcium binding 2)
- CLU (clusterin)
- ZNF71 (zinc finger protein 71)
- FBLN2 (fibulin 2)
- DKK3 (dickkopf Wnt signaling pathway inhibitor 3)
- ITGB1 (integrin subunit beta 1)
- TOMM40 (translocase of outer mitochondrial membrane 40)
- SLC39A13 (solute carrier family 39 member 13)
- MAPK6 (mitogen-activated protein kinase 6)
- NUCLEOLIN (nucleolin multifunctional protein)
- FMOD (fibromodulin)
- GABPB2 (GA binding protein transcription factor subunit beta 2)
